GO term: negative regulation of glomerulus development
Species: Rattus norvegicus
Database: Gene Ontology annotations
Description: Any process that decreases the rate, frequency or extent of glomerulus development, the progression of the glomerulus over time from its initial formation until its mature state. The glomerulus is a capillary tuft surrounded by Bowman's capsule in nephrons of the vertebrate kidney.
Identifier: GO:0090194
Parent terms: is a negative regulation of kidney development; is a regulation of glomerulus development
Regulates: negatively regulates glomerulus development
Aspect: biological process
Evidence codes: ISO sequence orthology; ISS sequence or structural similarity

Genes annotated directly (1):
- Bmp4 (bone morphogenetic protein 4): involved in, ISS; ISO
